hsa-miR-520d-5p
Homo sapiens, ENCORI (starBase), predicted sites supported by Argonaute CLIP-seq

Targets (3034):
A2M, AAMP, AASDHPPT, ABCA1, ABCA5, ABCC4, ABCC5, ABCC9, ABCE1, ABHD10, ABHD13, ABHD17B, ABHD18, ABHD3, ABI2, ABI3BP, ABL2, AC005192.1, AC008695.1, AC012254.2, AC015813.2, AC021087.5, AC068547.1, AC087721.2, AC118553.2,
AC244197.3, ACADSB, ACAP2, ACER2, ACER3, ACKR3, ACLY, ACOX1, ACSL3, ACSL4, ACTG1, ACTR1B, ACTR2, ACTR3, ACTR6, ACVR1B, ADAM10, ADAM12, ADAM19, ADAM23, ADAMTS5, ADAMTS9, ADAR, ADCY2, ADCY9,
ADD1, ADD3, ADGRA3, ADGRG6, ADGRL2, ADH5, ADIPOR1, ADIPOR2, ADM, ADNP, ADNP2, ADRB2, ADSS2, AEBP2, AFDN, AFF1, AFF3, AFF4, AGAP3, AGFG1, AGGF1, AGO1, AGPAT4, AGPS, AGRN,
AHCTF1, AHCYL1, AHDC1, AHNAK, AICDA, AIFM2, AKAP1, AKAP11, AKAP12, AKAP13, AKAP5, AKAP8, AKAP9, AKIRIN1, AKNA, AKT2, AL022238.3, AL096711.2, AL135905.2, AL355312.5, AL358113.1, AL445685.3, ALCAM, ALDH2, ALG10B,
ALG11, ALG2, ALG8, ALKBH5, ALPP, ALYREF, AMFR, AMMECR1, AMMECR1L, AMOT, AMOTL1, AMOTL2, AMY2B, ANAPC16, ANGEL2, ANK3, ANKIB1, ANKLE2, ANKRD1, ANKRD10, ANKRD11, ANKRD13A, ANKRD13D, ANKRD17, ANKRD40,
ANKRD46, ANKRD50, ANKRD52, ANLN, ANOS1, ANP32B, ANP32E, ANXA5, AP1AR, AP1G1, AP2A1, AP2B1, AP2M1, AP3M2, AP3S1, AP5M1, APAF1, APBB2, APC, APH1A, API5, APLP2, APOOL, APPBP2, AQP4,
ARCN1, ARF1, ARF4, ARF6, ARFGAP3, ARFGEF2, ARFGEF3, ARHGAP11A, ARHGAP21, ARHGAP26, ARHGAP29, ARHGAP42, ARHGAP5, ARHGEF10, ARHGEF12, ARHGEF18, ARHGEF3, ARID1A, ARID2, ARID4A, ARID4B, ARID5B, ARIH1, ARL1, ARL13B,
ARL2BP, ARL5A, ARL5B, ARL6IP1, ARL6IP5, ARL6IP6, ARL8A, ARL8B, ARLN, ARMC1, ARNT, ARNT2, ARPC2, ARPC5, ARPC5L, ARPP19, ARRDC1, ARRDC3, ARRDC4, ARSJ, ARSK, ASAH1, ASAP1, ASB1, ASB13,
ASB7, ASF1B, ASH1L, ASS1, ASXL3, ATAD2B, ATF1, ATF2, ATG12, ATL3, ATMIN, ATOSA, ATP10D, ATP11A, ATP11B, ATP13A3, ATP1A1, ATP1A2, ATP1A3, ATP1B3, ATP2A2, ATP2B1, ATP2B2, ATP2C1, ATP5F1A,
ATP5F1C, ATP6AP2, ATP6V1B2, ATP6V1C1, ATP6V1G1, ATP7A, ATP8A1, ATP9A, ATPAF1, ATRX, ATXN1, ATXN1L, ATXN7, ATXN7L3, AURKB, AUTS2, AVL9, AXL, B3GNT2, B3GNT5, B4GALT1, B4GALT2, B4GALT5, BACE2, BACH1,
BAG3, BAG4, BAHD1, BAMBI, BARD1, BASP1, BAX, BAZ1A, BAZ2B, BBC3, BBS7, BBX, BCAP29, BCAT1, BCL10, BCL11A, BCL11B, BCL2L11, BCL3, BCL6, BCL7A, BCL9L, BCLAF1, BCOR, BCORL1,
BDNF, BEND4, BET1L, BEX4, BHLHE40, BICD1, BICRA, BICRAL, BIRC5, BIRC6, BKGD, BLOC1S6, BLTP1, BMI1, BMP2, BMP6, BMPR2, BNC1, BNIP2, BNIP3L, BPNT1, BPNT2, BRD1, BRD3, BRI3BP,
BRIX1, BRMS1L, BRPF1, BRWD1, BRWD3, BSDC1, BTAF1, BTBD1, BTBD3, BTBD7, BTF3L4, BTG1, BTG2, BUB3, BZW1, C10orf88, C11orf24, C11orf58, C11orf68, C11orf87, C12orf76, C15orf40, C1D, C1GALT1C1, C1orf115,
C1orf174, C1orf198, C1orf216, C1orf35, C1orf52, C21orf91, C2CD2L, C4orf46, C5orf22, C5orf24, C6orf120, C9orf78, CAAP1, CAB39, CACNA2D1, CACNB4, CACUL1, CADM1, CADM2, CADM3, CADM4, CADPS2, CALCRL, CALD1, CALM1,
CALM2, CALU, CAMK4, CAMLG, CAMSAP2, CAMTA1, CAND1, CANT1, CANX, CAPN2, CAPN7, CAPRIN1, CAPZA1, CAPZA2, CARD8, CARF, CARNMT1, CASP2, CASP3, CASZ1, CAV2, CAVIN2, CBLB, CBLN4, CBR4,
CBX3, CBX4, CBX5, CBX6, CBX8, CC2D1B, CCDC117, CCDC174, CCDC43, CCDC47, CCDC50, CCDC71L, CCDC88A, CCL2, CCL22, CCN1, CCN5, CCNA2, CCNB2, CCND1, CCNE1, CCNE2, CCNG1, CCNG2, CCNI,
CCNT1, CCNT2, CCNY, CCPG1, CCSER2, CCT8, CD109, CD164, CD200, CD274, CD44, CD46, CD47, CD55, CD58, CD59, CD69, CD80, CD9, CDC37L1, CDC42, CDC42BPB, CDC42EP3, CDC42SE1, CDC42SE2,
CDC50B, CDC6, CDCA4, CDH1, CDH11, CDH13, CDH2, CDK12, CDK14, CDK17, CDK19, CDK2, CDK2AP1, CDK5R1, CDK6, CDKN1B, CDKN3, CDR2, CDS2, CEBPA, CEBPD, CEBPZOS, CELF1, CELF2, CELF4,
CEMIP, CEMIP2, CENPC, CENPK, CENPN, CENPQ, CEP120, CEP170, CEP350, CEP43, CEP55, CEP57, CEP78, CEP85L, CEP97, CERS6, CERT1, CETN3, CFAP20, CFAP97, CFL2, CGGBP1, CHAMP1, CHD1, CHD2,
CHERP, CHIC1, CHL1, CHM, CHML, CHMP2B, CHN1, CHORDC1, CHRAC1, CHSY1, CHUK, CHURC1, CIAO2A, CIP2A, CITED2, CKAP5, CLASP2, CLCC1, CLCN3, CLCN5, CLCN6, CLDN11, CLDN12, CLDND1, CLEC16A,
CLIC4, CLIP1, CLIP4, CLK1, CLK4, CLNS1A, CLOCK, CLPX, CLSTN1, CLTC, CLUH, CLVS2, CMBL, CMIP, CMPK1, CMTM3, CMTM4, CNBP, CNEP1R1, CNIH1, CNN2, CNOT12, CNOT2, CNOT6, CNOT6L,
CNOT7, CNOT8, CNPPD1, CNR1, CNTN1, CNTNAP1, COA7, COG3, COIL, COL12A1, COL13A1, COL1A1, COL1A2, COL4A1, COL4A5, COL5A1, COL5A2, COMMD2, COPB1, COPRS, COPS7B, COPS8, COPZ1, COQ7, CORO1C,
COX18, CPA4, CPD, CPEB2, CPEB3, CPEB4, CPNE1, CPNE8, CPOX, CPSF1, CPSF2, CPSF6, CREB1, CREB3L1, CREB3L2, CREB5, CREBBP, CREBRF, CREBZF, CREM, CRIM1, CRKL, CRLF3, CRNKL1, CRTC3,
CRYBG1, CSDE1, CSNK1A1, CSNK1D, CSNK1E, CSNK1G1, CSPP1, CSRP3, CTBP2, CTDSP2, CTDSPL2, CTHRC1, CTNNA1, CTNNB1, CTNNBIP1, CTR9, CTSZ, CUL3, CUL5, CUX1, CXCL11, CXCL12, CXCL2, CXCL3, CYBB,
CYP20A1, CYRIB, CYTH2, DAAM1, DAB2, DAB2IP, DAPK1, DBN1, DCAF12, DCAF17, DCAF4L2, DCAF7, DCBLD2, DCK, DCLK1, DCLRE1B, DCP1A, DCP2, DCPH1, DCTD, DCTN3, DCTN5, DCTN6, DCUN1D4, DDAH1,
DDHD2, DDI2, DDIT4, DDX17, DDX18, DDX21, DDX3X, DDX5, DDX52, DDX6, DEGS1, DEK, DENND11, DENND2B, DENND4B, DENND4C, DENND5B, DENND6A, DESI2, DGKE, DHCR24, DHFR, DHX40, DHX9, DIAPH2,
DICER1, DIDO1, DIP2A, DIPK2A, DIRAS2, DIXDC1, DKC1, DKK1, DLC1, DLD, DLG2, DLG5, DLGAP1, DLL4, DLST, DLX2, DMXL1, DMXL2, DNAJA2, DNAJB9, DNAJC1, DNAJC14, DNAJC21, DNAJC5, DNAJC6,
DNAJC8, DNAJC9, DNM3, DOCK1, DOCK10, DOCK3, DOCK4, DOT1L, DPY19L3, DPY19L4, DPYD, DPYSL2, DR1, DRAM1, DROSHA, DSG2, DTL, DTNA, DTX3L, DTX4, DUS4L-BCAP29, DUSP1, DUSP5, DUSP6, DYNLL1,
DYRK1A, DYRK2, E2F2, E2F3, E2F4, E2F7, E2F8, EAF1, EBF2, ECI2, ECT2, EDEM3, EDIL3, EDN1, EED, EEF2K, EEIG1, EEIG2, EFCAB14, EFNA1, EFNA5, EFNB1, EFNB2, EFR3A, EGFR,
EGR1, EHF, EI24, EIF1AD, EIF1AX, EIF2AK1, EIF2B1, EIF2S1, EIF3F, EIF4A1, EIF4B, EIF4E, EIF4ENIF1, EIF4G2, ELAVL1, ELAVL2, ELF1, ELK4, ELMOD2, ELN, ELOA, ELOVL5, ELOVL7, EMCN, EMILIN2,
EMP1, ENAH, ENPP2, ENSA, ENTREP3, ENY2, EOGT, EP300, EP400, EPAS1, EPB41L1, EPB41L2, EPB41L4A, EPB41L5, EPC1, EPC2, EPG5, EPHA2, EPHA3, EPHA5, EPHB4, EPM2AIP1, EPS15, ERBIN, ERCC6L,
ERH, ERLIN2, ERMP1, ESCO2, ESR1, ETF1, ETNK1, ETNK2, ETS1, ETS2, EVI5, EXOC5, EXOC8, EZH2, EZR, F2RL1, F3, FADD, FAF2, FAM107B, FAM114A2, FAM117A, FAM120C, FAM135A, FAM13A,
FAM168A, FAM169A, FAM171A1, FAM171B, FAM217B, FAM241A, FAM3C, FAM76B, FAM89A, FAM8A1, FAM91A1, FANCE, FAR1, FAS, FASTKD3, FAT3, FAT4, FBLIM1, FBLN1, FBN1, FBN2, FBXL12, FBXL3, FBXO11, FBXO21,
FBXO28, FBXO3, FBXO30, FBXO32, FBXO34, FBXO45, FBXO5, FBXW11, FBXW2, FBXW7, FCF1, FCHSD2, FECH, FER, FGA, FGB, FGD6, FGF1, FGF12, FGF5, FHIP2A, FHL2, FIGN, FKBP1A, FKBP1C,
FKBP4, FKBP9, FKTN, FLI1, FLRT2, FLRT3, FLT1, FLVCR1, FMNL3, FMR1, FN3KRP, FNBP1, FNBP1L, FNBP4, FNDC3B, FNIP1, FNIP2, FNTA, FOSL2, FOXC1, FOXD1, FOXF1, FOXG1, FOXJ3, FOXK2,
FOXN2, FOXN3, FOXO1, FOXO3, FOXP1, FRAT2, FRMD4B, FRMD6, FRMD8, FRS2, FSCN1, FSD1L, FST, FSTL1, FUBP3, FUS, FUT8, FXR1, FYB1, FYCO1, FYTTD1, FZD3, FZD4, FZD5, FZD6,
G2E3, G3BP1, G3BP2, GABARAPL2, GABPA, GABPB1, GABPB2, GABRA1, GABRB3, GAD1, GAD2, GADD45A, GAK, GALNT7, GAN, GAR1, GART, GAS1, GASK1B, GATA6, GATAD2A, GATAD2B, GCC2, GCH1, GCNT1,
GDA, GDE1, GDI2, GDPD1, GEMIN5, GET1, GFM1, GFOD1, GFPT1, GGCT, GHITM, GID8, GIMAP8, GINS1, GIPC1, GIPC2, GIT1, GJA1, GJC1, GK, GK5, GLCCI1, GLCE, GLIPR2, GLRA3,
GLRB, GLS, GLT8D1, GLUD1, GM2A, GMEB2, GMFB, GMNN, GMPS, GNA12, GNA13, GNAI1, GNAI2, GNAQ, GNB1, GNB4, GNE, GNG12, GNL3L, GNPTAB, GNS, GOLGA1, GOLGA2, GOLGA3, GOLGA4,
GOLGA8A, GOLGA8B, GOLIM4, GOLM1, GOLM2, GOLPH3, GOPC, GORASP2, GOSR1, GPATCH8, GPBP1, GPC1, GPCPD1, GPD2, GPM6A, GPM6B, GPN3, GPNMB, GPR107, GPR137B, GPR137C, GPR37, GRB10, GREB1, GRHL2,
GRIN3A, GRK2, GRK5, GRPEL2, GSE1, GSKIP, GSPT1, GTF2A1, GTF3C3, GTF3C4, GTPBP2, GTPBP4, GUCD1, GXYLT1, H1-0, H1-10, H2AZ1, H2AZ2, H3-3B, H3-5, HACD2, HADHB, HAS3, HAUS3, HCFC2,
HDAC2, HDAC7, HDGF, HDGFL2, HDGFL3, HDHD2, HDHD5, HEATR5A, HECTD1, HEG1, HELZ, HERC4, HERPUD1, HES1, HEY1, HIC1, HIC2, HIF1A, HIF1AN, HIP1, HIPK1, HIPK2, HIRA, HIVEP1, HIVEP2,
HK1, HLTF, HM13, HMGA2, HMGB2, HMGCR, HMGCS1, HMGN3, HMGN4, HMGXB4, HMMR, HMX3, HNRNPA0, HNRNPA2B1, HNRNPA3, HNRNPD, HNRNPDL, HNRNPF, HNRNPH1, HNRNPH3, HNRNPK, HNRNPL, HNRNPM, HNRNPR, HNRNPU,
HNRNPUL1, HNRNPUL2, HOMER1, HOOK3, HOXA13, HOXB7, HOXB8, HOXB9, HOXC10, HOXC11, HOXC4, HOXD13, HOXD3, HP1BP3, HPRT1, HS2ST1, HS3ST1, HS6ST2, HS6ST3, HSBP1, HSD17B10, HSD17B11, HSDL1, HSP90B1, HSPA13,
HSPA4, HSPA9, HSPD1, HSPG2, HYAL2, HYCC1, HYCC2, ICE2, ICMT, ID1, ID3, IDH1, IDI1, IDS, IER2, IER5, IFIT1, IFNAR1, IFNGR1, IFRD1, IGF1R, IGF2BP3, IGFBP5, IGSF3, IKZF2,
IKZF4, IL15RA, IL17D, IL17RD, IL1A, IL1R1, ILRUN, IMP3, IMPA1, ING3, ING5, INHBA, INIP, INO80D, INPP5A, INSIG1, INSIG2, INSR, INTS10, INTS2, INTS6, IPCEF1, IPMK, IPO5, IPO7,
IQGAP1, IQSEC1, IRAK2, IREB2, IRF2BP2, IRF2BPL, IRF4, IRF8, IRGQ, IRS1, IRS2, IRX5, IST1, ITFG1, ITGA1, ITGA3, ITGA4, ITGA6, ITGAV, ITGB8, ITM2A, ITM2B, ITM2C, ITPKB, ITPR1,
ITPR3, ITPRIP, ITSN1, IVNS1ABP, IWS1, JADE2, JAG1, JAG2, JARID2, JAZF1, JMJD1C, JMY, JPT2, JUN, JUNB, JUND, KANK1, KAT6A, KATNAL1, KAZN, KBTBD11-OT1, KBTBD6, KBTBD7, KBTBD8, KCNK1,
KCNMA1, KCNMB4, KCTD10, KCTD12, KCTD20, KCTD5, KDELR1, KDM2B, KDM5A, KDM6A, KDM6B, KDM7A, KDR, KHDC4, KHDRBS1, KHDRBS3, KIAA0408, KIAA0513, KIAA1143, KIAA1217, KIAA1549L, KIAA1586, KIAA1671, KIDINS220, KIF11,
KIF14, KIF1B, KIF20A, KIF21B, KIF26A, KIF2A, KIF3B, KIF5A, KIF5B, KIF5C, KIN, KLF11, KLF13, KLF2, KLF3, KLF4, KLF5, KLF6, KLF7, KLF9, KLHDC2, KLHL12, KLHL14, KLHL23, KLHL24,
KLHL26, KLHL28, KLHL31, KLHL4, KLHL5, KLHL8, KMT2A, KMT2C, KMT2D, KMT2E, KMT5A, KMT5B, KPNA1, KPNA3, KPNA4, KPNA5, KPNA6, KRABD5, KRAS, KRR1, KXD1, L2HGDH, L3MBTL2, L3MBTL3, LAMB1,
LAMC1, LAMP1, LAMP2, LAMTOR3, LAMTOR5, LAPTM4A, LARGE1, LARP1, LARP1B, LARP4, LARP4B, LATS1, LATS2, LBH, LBR, LCA5, LCOR, LDB2, LDHA, LDLR, LEMD3, LEPROT, LETM1, LGMN, LGR4,
LHFPL2, LHFPL6, LIFR, LIG4, LIMA1, LIN54, LIN7C, LINGO1, LINS1, LIPA, LIX1L, LMAN1, LMBR1, LMBRD2, LMNB1, LMNB2, LMO3, LMO4, LMO7, LMOD2, LNPEP, LNPK, LNX2, LONP2, LONRF1,
LPCAT1, LPCAT4, LPGAT1, LPIN2, LPP, LRATD2, LRBA, LRIF1, LRIG2, LRP11, LRP2, LRP3, LRP6, LRP8, LRPAP1, LRPPRC, LRRC1, LRRC40, LRRC57, LRRC58, LRRC59, LRRC7, LRRC8D, LRRFIP2, LSM14A,
LSM3, LSM5, LSM8, LTBP2, LTN1, LTO1, LUC7L, LUC7L2, LUC7L3, LUM, LUZP1, LY75, LYPD6, LYPLA1, LYSMD1, LYSMD3, M6PR, MACF1, MACIR, MACROH2A1, MAD2L1, MAEA, MAFF, MAFG, MAFK,
MAGEF1, MAGI2, MAGT1, MAL2, MALT1, MAMDC2, MAML2, MAML3, MAN1A1, MANF, MAP2, MAP2K4, MAP3K1, MAP3K2, MAP3K20, MAP3K5, MAP4, MAP4K3, MAP4K4, MAP4K5, MAP6, MAP9, MAPK1, MAPK14, MAPK1IP1L,
MAPK8, MAPKAP1, MAPKAPK2, MAPKAPK5, MAPRE1, MARCHF1, MARCHF5, MARCHF6, MARCHF8, MARCKS, MARCKSL1, MARS2, MAST4, MAT2A, MAT2B, MATR3, MAU2, MBNL1, MBNL2, MBP, MBTD1, MBTPS1, MCC, MCFD2, MCL1,
MCM7, MCRS1, MDM2, MDM4, MDN1, MEAF6, MECOM, MECP2, MED1, MED12L, MED13, MED13L, MED28, MED4, MED6, MEF2A, MEF2C, MEF2D, MEGF9, MET, METTL2B, METTL8, METTL9, MEX3C, MFAP3,
MFSD1, MGA, MGST1, MIA3, MIB1, MID1, MID1IP1, MIDEAS, MIER1, MIER3, MINDY2, MKNK2, MKRN1, MLEC, MLLT10, MLLT6, MLXIP, MMADHC, MME, MMGT1, MMP1, MMP2, MMS22L, MMUT, MNT,
MOB1B, MOCS2, MORC3, MORF4L1, MORF4L2, MOSMO, MOSPD2, MPDZ, MPRIP, MPZL2, MPZL3, MRFAP1L1, MRGBP, MRM3, MRPL42, MRPL9, MRPS16, MRPS21, MRPS26, MRPS30, MRTFB, MSI2, MSL1, MSL2, MSMO1,
MSN, MSRB3, MTA1, MTA2, MTCH1, MTDH, MTF1, MTF2, MTFR1, MTHFD2, MTM1, MTMR10, MTMR12, MTMR9, MTPAP, MTPN, MTSS1, MTUS1, MTX3, MX2, MXD1, MXI1, MXRA7, MYBL1, MYC,
MYCBP2, MYCN, MYD88, MYEF2, MYH10, MYH9, MYL6, MYLIP, MYO18A, MYO1B, MYO5A, MYO6, MYO9A, MYO9B, MYOF, MYOZ2, MYSM1, MYT1L, MYZAP, MZT1, N4BP1, N4BP2, N4BP2L2, NAA15, NAA20,
NAA25, NAA30, NAA50, NAB1, NABP1, NACC1, NACC2, NALCN, NAMPT, NAP1L1, NAP1L4, NAPB, NARS1, NAV3, NBEA, NBR1, NCBP2, NCEH1, NCK1, NCKAP5, NCOA2, NCOA3, NCOA4, NCOA6, NCOA7,
NCR3LG1, NDC1, NDEL1, NDFIP1, NDFIP2, NDRG1, NDUFA5, NDUFB5, NDUFS1, NEBL, NECAP1, NECTIN2, NEDD4, NEDD9, NEGR1, NEK6, NEMP1, NETO2, NEXN, NF1, NF2, NFAT5, NFATC1, NFATC3, NFE2L2,
NFIA, NFIB, NFIL3, NFKBIA, NFYB, NGDN, NHLRC2, NHLRC3, NHSL1, NID1, NID2, NIN, NIPA1, NIPBL, NIPSNAP2, NKIRAS1, NKRF, NKTR, NKX6-1, NLGN1, NLK, NLN, NOL4L, NOLC1, NOTCH2,
NOVA1, NPAS2, NPAT, NPM1, NPTN, NR1D2, NR2C2, NR2F1, NR2F2, NR3C1, NR4A1, NR4A2, NR4A3, NR5A2, NRAS, NRCAM, NRIP1, NRP1, NRP2, NRXN2, NRXN3, NSD1, NSD2, NT5DC3, NTN4,
NUAK1, NUCKS1, NUDCD1, NUDT19, NUDT21, NUDT3, NUDT5, NUF2, NUMBL, NUP107, NUP133, NUP153, NUP160, NUP50, NUP58, NUP62, NUS1, NUSAP1, NXF1, NXPE3, NXPH1, OAT, ODC1, ODR4, OGA,
OLIG1, ONECUT2, OPA1, OPN3, ORMDL1, ORMDL3, OSBPL10, OSBPL11, OSBPL3, OSBPL8, OSTM1, OTUB1, OTUD1, OTUD3, OTUD4, OTUD6B, P4HA2, PABIR2, PABPC1, PABPC3, PABPC4, PACRGL, PACSIN1, PAFAH1B1, PAK2,
PALLD, PALM2AKAP2, PALS1, PALS2, PAN3, PANK1, PANK3, PAPOLA, PAPOLG, PARD6B, PARG, PASK, PAX5, PAX6, PAXBP1, PBK, PBX1, PBX3, PCBP1, PCBP2, PCDH11X, PCDH11Y, PCDH9, PCGF3, PCGF5,
PCID2, PCLO, PCMT1, PCMTD2, PCNA, PCNP, PCNX4, PCYOX1, PDCD10, PDCD4, PDCD6IP, PDCL, PDE10A, PDE1C, PDE4A, PDE4B, PDE4D, PDE5A, PDE7A, PDGFB, PDHA1, PDIA3, PDIK1L, PDK1, PDPN,
PDPR, PDS5B, PDXK, PDZD8, PEA15, PEAK1, PEG10, PELI1, PERP, PFKP, PFN2, PGAP1, PGD, PGK1, PGM2L1, PGR, PGRMC1, PGRMC2, PHAF1, PHAX, PHF12, PHF13, PHF2, PHF20, PHF23,
PHF6, PHLDA1, PHLDA2, PHLPP1, PHYHIPL, PI15, PI4K2B, PIAS4, PICALM, PIGK, PIGY, PIK3C2A, PIK3IP1, PIK3R1, PIK3R4, PIKFYVE, PIM3, PIP4K2B, PIP4K2C, PITPNB, PJA2, PKD1, PKD2, PKDCC, PKIA,
PKN2, PKP4, PLAG1, PLAGL1, PLAGL2, PLAU, PLCB1, PLCL1, PLCL2, PLEKHA2, PLEKHB1, PLEKHB2, PLEKHG1, PLIN2, PLPP2, PLPP3, PLS3, PLSCR4, PLXNB2, PM20D2, PMAIP1, PMP22, PNISR, PNMA2, PNN,
PNPLA3, PNPT1, PNRC1, PNRC2, POGK, POGLUT3, POLR1F, POLR2M, POLR3G, POMK, POMP, PON2, POT1, POU2F1, PPFIA1, PPFIBP1, PPHLN1, PPIB, PPIC, PPIG, PPIL4, PPM1A, PPM1B, PPM1D, PPM1L,
PPP1CB, PPP1R12A, PPP1R15A, PPP1R15B, PPP1R16B, PPP1R3B, PPP1R8, PPP1R9A, PPP2CA, PPP2R5A, PPP2R5E, PPP3CA, PPP3R1, PPP4R2, PPP4R3B, PPP6C, PPP6R2, PRCP, PRDM1, PRDM2, PRDX1, PRDX3, PRELID3B, PREPL, PRICKLE1,
PRKAA1, PRKAA2, PRKAB2, PRKAG2, PRKAR1A, PRKAR2B, PRKCA, PRKCB, PRKCE, PRKD3, PRKX, PRLR, PRMT6, PRNP, PROS1, PROX1, PRPF19, PRPF38A, PRPF38B, PRPF8, PRPS2, PRRC1, PRRC2C, PRRG1, PRRX1,
PRSS23, PRXL2C, PSAT1, PSD3, PSEN1, PSMB1, PSMB4, PSMD10, PSMD7, PSME4, PSMF1, PSMG1, PSMG2, PSPC1, PTAR1, PTBP3, PTCH1, PTEN, PTGES3, PTGFRN, PTGS1, PTK2, PTMA, PTN, PTP4A1,
PTPN12, PTPN20, PTPN4, PTPRC, PTPRD, PTPRE, PTPRF, PTPRG, PTPRJ, PTPRU, PTTG1, PTTG1IP, PTX3, PUM1, PUM2, PUM3, PURA, PURB, PUS7, PWP1, PXDN, PXN, PYGO2, PYURF, QKI,
QSER1, QSOX2, RAB10, RAB11A, RAB11B, RAB12, RAB14, RAB1A, RAB21, RAB22A, RAB23, RAB35, RAB39A, RAB3C, RAB3GAP1, RAB3GAP2, RAB40B, RAB40C, RAB5A, RAB5B, RAB5C, RAB6A, RAB7A, RAB8B, RAC1,
RAD1, RAD21, RAD23B, RAD51B, RAD54B, RAI14, RALGAPA1, RALGAPB, RALGPS2, RANBP2, RANBP9, RAP1B, RAP2A, RAP2B, RAP2C, RAPGEF2, RAPGEF5, RAPGEF6, RASA1, RASA2, RASSF5, RB1, RBBP6, RBFOX1, RBFOX2,
RBL1, RBL2, RBM12, RBM14, RBM18, RBM22, RBM23, RBM25, RBM27, RBM3, RBM39, RBM47, RBM5, RBMS2, RBPJ, RBSN, RC3H2, RCAN1, RCBTB1, RCE1, RCHY1, RDX, RECK, REEP1, REEP3,
REEP5, RELL1, RELT, RERE, REST, RET, RETREG1, RETREG3, REV3L, REXO2, RFC1, RFC4, RFC5, RFK, RFX3, RFX5, RGCC, RGMB, RGS1, RGS10, RGS4, RGS5, RHBDD2, RHOA, RHOBTB3,
RHOJ, RHOT1, RICTOR, RIF1, RIMKLB, RIMOC1, RIMS3, RIN2, RIPOR2, RLF, RLIM, RMI2, RMND5A, RNF103, RNF11, RNF122, RNF128, RNF138, RNF141, RNF144A, RNF144B, RNF145, RNF146, RNF149, RNF152,
RNF185, RNF19A, RNF2, RNF213, RNF216, RNF220, RNF44, RNF6, RNMT, RNPC3, RNPS1, RO60, ROBO1, RORA, RPA2, RPL10, RPL13A, RPL22, RPL7L1, RPRD1A, RPRD1B, RPRD2, RPS10-NUDT3, RPS27L, RPS29,
RPS3, RPS4X, RPS6KA2, RPS6KA3, RRAGD, RRAS2, RRBP1, RREB1, RRM2, RRM2B, RRP15, RRP1B, RSAD2, RSBN1, RSBN1L, RSF1, RSKR, RSL1D1, RSL24D1, RSRC2, RSRP1, RTL10, RTL6, RTN1, RUNX1,
RYBP, RYK, RYR2, S100A10, S100A14, S100A16, S100PBP, SACM1L, SACS, SALL1, SAMSN1, SAP30BP, SAR1A, SAR1B, SARAF, SART3, SATB1, SBDS, SBNO1, SC5D, SCAF11, SCAMP1, SCAMP5, SCARB2, SCD5,
SCG3, SCML1, SCN2A, SCOC, SCRIB, SCRN1, SCYL2, SDC2, SDE2, SDHA, SDHAF2, SDHAF4, SEC11A, SEC13, SEC14L1, SEC23A, SEC23B, SEC23IP, SEC24A, SEC24B, SEC24D, SEC62, SECISBP2L, SEH1L, SEL1L,
SELENOF, SELENOI, SELENOP, SELENOS, SEMA4D, SEMA5A, SEMA6D, SENP1, SENP2, SEPHS1, SEPSECS, SEPTIN10, SEPTIN11, SEPTIN2, SEPTIN7, SEPTIN8, SEPTIN9, SERBP1, SERINC1, SERPINB5, SERPINB8, SERPINE2, SERPINH1, SERTAD2, SERTAD3,
SESN1, SESN3, SESTD1, SETD1A, SETD2, SETD5, SETD7, SETX, SEZ6L, SF3A2, SF3B1, SF3B3, SFPQ, SFSWAP, SFT2D1, SFT2D2, SGCB, SGIP1, SGK1, SGK3, SGMS1, SGO1, SGPP1, SGSM3, SGTA,
SGTB, SH2B3, SH3BGRL, SH3BGRL2, SH3BP2, SH3BP4, SH3BP5, SH3GL3, SH3GLB1, SH3KBP1, SH3PXD2A, SH3RF3, SHANK2, SHH, SHOC2, SHROOM2, SHROOM3, SIAE, SIAH1, SIK1, SIK3, SIKE1, SIN3A, SIN3B, SINHCAF,
SIPA1L1, SIPA1L2, SIRPA, SIRT1, SIX1, SIX4, SKA2, SKAP2, SKI, SKIC8, SKIDA1, SKIL, SKP1, SKP2, SLAIN1, SLAIN2, SLBP, SLC11A2, SLC12A2, SLC15A4, SLC16A14, SLC16A6, SLC17A5, SLC19A2, SLC1A2,
SLC1A3, SLC1A4, SLC20A2, SLC23A2, SLC25A12, SLC25A13, SLC25A17, SLC25A25, SLC25A36, SLC26A2, SLC2A3, SLC30A1, SLC30A4, SLC30A6, SLC30A7, SLC31A1, SLC35A1, SLC35A5, SLC35D1, SLC35E1, SLC35F1, SLC35F2, SLC35F5, SLC38A1, SLC38A2,
SLC39A10, SLC39A13, SLC39A14, SLC39A6, SLC39A9, SLC40A1, SLC44A1, SLC44A5, SLC4A4, SLC4A7, SLC5A3, SLC66A3, SLC67A2, SLC6A1, SLC6A15, SLC6A6, SLC71A1, SLC7A1, SLC7A11, SLC7A2, SLC7A6, SLC9A6, SLCO1A2, SLF2, SLFN11,
SLIT2, SLITRK4, SLITRK5, SLK, SMAD1, SMAD2, SMAD4, SMAD5, SMARCA2, SMARCA5, SMARCAD1, SMARCD1, SMC3, SMC4, SMC6, SMCHD1, SMG1, SMIM13, SMIM14, SMIM29, SMIM8, SMNDC1, SMOC1, SMOC2, SMPX,
SMURF1, SMURF2, SNAI2, SNAPIN, SNCA, SNIP1, SNRK, SNRNP200, SNRNP40, SNRNP70, SNRPB2, SNRPC, SNRPE, SNTB2, SNX1, SNX13, SNX18, SNX27, SNX4, SNX5, SNX9, SOAT1, SOBP, SOCS4, SOCS5,
SOD1, SOD2, SON, SORBS1, SORBS2, SORL1, SORT1, SOS1, SOS2, SOWAHC, SOX11, SOX2, SOX4, SOX5, SOX6, SOX9, SP1, SP3, SP4, SPAG1, SPAG9, SPARC, SPARCL1, SPAST, SPATA13,
SPCS2, SPCS3, SPEN, SPIN1, SPNS1, SPOCK1, SPOP, SPOPL, SPRED1, SPRING1, SPRY1, SPRY2, SPRYD3, SPTBN1, SPTLC1, SPTLC2, SPTSSA, SQLE, SQSTM1, SRBD1, SRD5A1, SREK1IP1, SRF, SRGAP1, SRGAP2,
SRP54, SRP9, SRPK1, SRPK2, SRPRB, SRPX, SRRT, SRSF1, SRSF2, SRSF4, SRSF5, SRSF6, SS18, SSB, SSH2, SSR1, SSRP1, SSU72, SSX2IP, ST13, ST18, ST3GAL5, ST6GALNAC3, ST8SIA3, STAG2,
STARD3, STARD3NL, STARD4, STARD7, STARD8, STAU1, STC1, STC2, STEAP1, STIM1, STK17B, STK24, STK26, STK35, STK38, STK4, STK40, STMP1, STOM, STON1, STOX2, STRADB, STRBP, STRN3, STT3A,
STX12, STX2, STX3, STXBP1, STXBP3, STXBP6, STYX, SUB1, SUCO, SUFU, SULF1, SUMF1, SUMF2, SUMO1, SUMO2, SUMO3, SUN1, SUZ12, SV2A, SV2B, SVIP, SYAP1, SYF2, SYNCRIP, SYNE1,
SYNGR3, SYNJ2BP, SYNPO2, SYNPR, SYNRG, SYPL1, SYS1, SYT1, SYT4, TAB2, TAB3, TACC1, TACSTD2, TADA1, TAF1, TAF12, TAF4, TAGAP, TAL1, TANC1, TANC2, TANK, TAOK1, TARDBP, TASOR,
TASOR2, TBC1D12, TBC1D20, TBC1D22B, TBC1D2B, TBCC, TBL1XR1, TBPL1, TCAF1, TCAP, TCEA1, TCEAL9, TCERG1, TCF3, TCF4, TCF7L2, TCFL5, TEAD1, TENM3, TENT2, TENT4B, TENT5A, TERF2, TERF2IP, TES,
TET2, TET3, TEX261, TFAM, TFAP4, TFDP1, TFPI, TFRC, TGFBI, TGFBR1, TGOLN2, TGS1, THAP5, THBD, THBS1, THOC5, THRAP3, THRB, THSD1, THUMPD1, THUMPD3, THY1, TIA1, TIAM2, TICRR,
TIMMDC1, TIMP2, TIMP3, TINAGL1, TIPARP, TIPRL, TJP1, TJP2, TLCD3A, TLCD4, TLE1, TLE3, TLK1, TLNRD1, TM2D3, TM4SF1, TM9SF2, TM9SF3, TMBIM1, TMBIM6, TMCO1, TMED10, TMED7, TMEM100, TMEM106B,
TMEM109, TMEM123, TMEM132B, TMEM14A, TMEM161B, TMEM164, TMEM165, TMEM168, TMEM170A, TMEM170B, TMEM18, TMEM181, TMEM184B, TMEM192, TMEM234, TMEM237, TMEM245, TMEM248, TMEM263, TMEM33, TMEM38B, TMEM39A, TMEM43, TMEM47, TMEM50A,
TMEM65, TMEM68, TMEM9B, TMF1, TMOD2, TMOD3, TMPO, TMPRSS3, TMSB10, TMTC1, TMTC2, TMTC4, TMX3, TNFAIP1, TNFAIP2, TNFAIP3, TNFRSF10B, TNFRSF10D, TNFRSF11B, TNFRSF1A, TNFSF11, TNKS, TNKS2, TNPO1, TNRC6A,
TNRC6B, TNS1, TNS3, TOB1, TOB2, TOMM20, TOMM34, TOMM70, TOP1, TOP2A, TOP2B, TOPBP1, TOR1AIP2, TOR1B, TOR2A, TOX, TOX4, TP53, TP53BP2, TP53I11, TP53INP1, TP53INP2, TP53RK, TPD52, TPD52L2,
TPGS2, TPM1, TPM3, TPM4, TPP1, TPRG1L, TPST1, TRA2B, TRAK1, TRAK2, TRAM2, TRAPPC6B, TRIB1, TRIB3, TRIM13, TRIM2, TRIM22, TRIM23, TRIM24, TRIM25, TRIM33, TRIM37, TRIM4, TRIM5, TRIM59,
TRIM8, TRMT9B, TRPC1, TRPM7, TRPS1, TRRAP, TRUB1, TSC22D1, TSC22D2, TSHZ1, TSKU, TSLIG2, TSLIG3A, TSN, TSNAX, TSPAN13, TSPAN3, TSPAN5, TTBK2, TTC17, TTC3, TTF2, TTLL4, TTLL7, TTN,
TUB, TUBA1A, TUBA1C, TUBB2B, TUBE1, TUBGCP3, TUFT1, TULP4, TUSC2, TVP23B, TVP23C, TWSG1, TXLNA, TXNDC12, TXNIP, TXNL4A, TYK2, TYW1, U2SURP, UBA2, UBA6, UBAP2L, UBE2B, UBE2D3, UBE2E2,
UBE2E3, UBE2G1, UBE2I, UBE2J1, UBE2J2, UBE2K, UBE2L3, UBE2N, UBE2Q2, UBE2R2, UBE2V2, UBE2W, UBE3A, UBE3B, UBE3C, UBE3D, UBIAD1, UBL3, UBN1, UBN2, UBQLN1, UBQLN2, UBR3, UBR5, UBXN4,
UBXN7, UFL1, UGGT1, UHMK1, UHRF1, ULK1, ULK2, UNC119B, UNC50, UNC5C, UNKL, UQCRB, URI1, USF3, USP1, USP12, USP13, USP14, USP2, USP22, USP25, USP31, USP33, USP34, USP45,
USP53, USP9X, UTP11, UTP14C, UTP20, UTRN, VAMP2, VAMP3, VANGL1, VAV3, VBP1, VCAN, VCL, VCPIP1, VDAC1, VDAC3, VDR, VEGFA, VEZF1, VGLL3, VGLL4, VHL, VKORC1L1, VLDLR, VMA21,
VOPP1, VPS13A, VPS13C, VPS13D, VPS26A, VPS26C, VPS33A, VPS36, VPS37A, VTA1, WAC, WASF2, WASF3, WASHC4, WASHC5, WASL, WBP11, WDFY1, WDFY3, WDR11, WDR17, WDR26, WDR36, WDR37, WDR44,
WDR45B, WDR5B, WDR6, WDR72, WDR75, WDR82, WEE1, WIPF1, WNK1, WNT5A, WNT5B, WRN, WSB1, WSB2, WWC2, WWC3, WWP2, XIAP, XPNPEP3, XPO1, XPO4, XPO5, XPOT, XRCC5, XRN1,
YAP1, YEATS4, YES1, YIPF4, YIPF6, YKT6, YOD1, YPEL2, YPEL3, YPEL5, YTHDC2, YTHDF1, YTHDF3, YWHAB, YWHAE, YWHAH, YWHAQ, YY1, ZBED11, ZBED4, ZBTB10, ZBTB18, ZBTB2, ZBTB20, ZBTB24,
ZBTB33, ZBTB34, ZBTB38, ZBTB39, ZBTB41, ZBTB43, ZBTB44, ZBTB46, ZBTB5, ZBTB6, ZBTB7A, ZC3H12C, ZC3H14, ZC3H4, ZC3H7A, ZC3H7B, ZC3HAV1, ZCCHC14, ZCCHC17, ZCCHC2, ZCCHC24, ZCCHC8, ZDBF2, ZDHHC17, ZDHHC2,
ZDHHC20, ZDHHC23, ZDHHC7, ZEB1, ZEB2, ZFAND1, ZFC3H1, ZFHX3, ZFHX4, ZFP36, ZFP36L1, ZFP36L2, ZFP91, ZFPM2, ZFR, ZFX, ZFYVE16, ZFYVE21, ZHX1, ZIC1, ZIC2, ZIC3, ZIC5, ZKSCAN8, ZMAT3,
ZMIZ1, ZMYM2, ZMYM4, ZMYND11, ZMYND8, ZNF106, ZNF107, ZNF12, ZNF134, ZNF146, ZNF148, ZNF207, ZNF217, ZNF221, ZNF236, ZNF24, ZNF248, ZNF25, ZNF254, ZNF26, ZNF264, ZNF266, ZNF273, ZNF275, ZNF28,
ZNF281, ZNF292, ZNF302, ZNF320, ZNF326, ZNF331, ZNF367, ZNF430, ZNF451, ZNF460, ZNF462, ZNF512, ZNF516, ZNF518A, ZNF518B, ZNF521, ZNF543, ZNF549, ZNF566, ZNF595, ZNF608, ZNF609, ZNF618, ZNF623, ZNF638,
ZNF644, ZNF652, ZNF654, ZNF655, ZNF664, ZNF680, ZNF704, ZNF706, ZNF711, ZNF714, ZNF721, ZNF738, ZNF746, ZNF770, ZNF772, ZNF783, ZNF800, ZNF805, ZNF84, ZNF850, ZNF91, ZNF92, ZNHIT6, ZNRF2, ZNRF3,
ZRANB1, ZSCAN22, ZSCAN25, ZSWIM4, ZSWIM6, ZXDB, ZYG11B, ZYX, ZZZ3
